Troyer syndrome
Homo sapiens, DISEASES (Jensen lab), knowledge channel; confidence from 1 to 5

A hereditary spastic paraplegia that is characterized by spasticity of the leg muscles, progressive muscle weakness, paraplegia, muscle wasting in the hands and feet (distal amyotrophy), small stature, developmental delay, learning disorders, speech difficulties (dysarthria), and mood swings, and has material basis in a mutation of the SPG20 gene.

Identifier: DOID:0050886
Synonyms: autosomal recessive spastic paraplegia 20; autosomal recessive spastic paraplegia Troyer type; autosomal recessive spastic paraplegia type 20; childhood-onset spastic paraparesis with distal muscle wasting; Cross-McKusick syndrome; hereditary spastic paraplegia 20
Parent terms: is a autosomal recessive disease; is a hereditary spastic paraplegia

Genes annotated directly (1):
- SPART (spartin): confidence 5, MedlinePlus
